Organism: Homo sapiens
Source: Enrichr library BioPlanet 2019
Set type: genes taking part in a curated pathway
Resource: https://tripod.nih.gov/bioplanet/

Genes (25):
AGO1, AGO2, AGO3, AGO4, DGCR8, DICER1, DROSHA, POLR2A, POLR2B, POLR2C, POLR2D, POLR2E, POLR2F, POLR2G, POLR2H, POLR2I, POLR2J, POLR2K, POLR2L, RAN, TARBP2, TNRC6A, TNRC6B, TNRC6C, XPO5

Gene set: Regulatory RNA pathways
